# thymocyte SP CD4+

Organism: Mus musculus
Source: Enrichr library Mouse Gene Atlas
Set type: genes expressed above or below average in a tissue or tissue sample
Resource: http://biogps.org/downloads/

Genes (203):
1110004M10Rik, 2610012C04Rik, 2610201A13Rik, 2810001G20Rik, 2810040C05Rik, 3110047M12Rik, 3300002A11Rik, 4732468M13Rik, 4832441B07Rik, 4930579H20Rik, 4932430A15Rik, 4933416A02Rik, 4933428L01Rik, 5730407O05Rik, 5830420C07Rik, 5830434F19Rik, 5830435N17Rik, 5830445D09Rik, 5830453J16Rik, 6030487A22Rik, 6330415G19Rik, 6720418B01Rik, 8030497I03Rik, 9230110I02Rik, 9330175E14Rik,
9430034F23Rik, A130040G06RIK, A130082M07RIK, A430093F15Rik, A530021J07Rik, A930011E06Rik, AA388235, Aak1, Ccr9, Agk, AI314760, AI415730, Akap13, Amigo2, Arhgef1, Arpc2, Atad1, AU015148, AU019754, AU022332, Avl9, BB163080, BC002230, Bdp1, Bltp1,
Bzw2, C030041B07Rik, C030043A13Rik, C230085N15Rik, C77581, C77949, C78704, Cbx1, Ccnd3, Ccr8, Cd2, Cd226, Cd247, Cd28, Cd3e, Cd3g, Cd82, Cep41, Cep97, Cherp, Ccr4, Csnk2a1, D13Ertd787e, D15Ertd492e, D1Ertd564e,
Dcaf7, Dcun1d5, Dip2b, Dzip1, E430014B02Rik, Entr1, Ep400, Exoc5, Exoc6, Eya3, Farsa, Foxn2, Fubp1, Gimap4, Glrx3, Gm15506, Gm16491, GM3626, Gm4814, Gnpda2, Hdhd5, Herc3, Hmg20a, Hypk, Icos,
Igbp1, Igf2bp3, Il17rb, Il21, Inpp1, Intu, Ipcef1, Itk, Itm2b, Itpkb, Jakmip1, Kat6b, Kdm5b, Kif28, Krabd3, Krit1, Kxd1, L3mbtl3, Lck, Lef1, LOC100503150, LOC100503297, LOC100503855, LOC552882, LOC77413,
Magef1, Mapk6, Mbtd1, Mdm4, Mindy3, Mipol1, Mllt3, Mpg, Mrps11, Msh3, Myh9, N4bp2l2, Ndfip2, Nr6a1, Nup153, Ola1, Oxa1l, Padi3, Parp11, Pde11a, Pdk1, Pibf1, Plagl2, Pmm2, Polr3c,
Pot1a, Ppp3cb, Ppp6r3, Prim2, Prrg1, Pum2, Pvr, Rbl1, Rbm4, Rc3h2, Rnf10, Satb1, Scml4, Sdha, Septin6, Sh2d2a, Skap1, Slc20a1, Slc2a4rg-ps, Slc4a8, Slfn1, Sorbs2, Sp6, Spata6, Spcs1,
Spef2, Spred2, St8sia1, Stambpl1, Stk39, Synj2, Tcra, Tcrb-J, Tmem164, Tmlhe, Tnfsf11, Tnik, Tox, Traf3ip2os1, Trav12d-1, Trav6-3, Trip12, Trmt13, Ttll3, Tufm, Ubash3a, Vezt, Vps33a, Zdhhc20, Zfp281,
Zfp408, Zfp53, Zfp81
